GO term: meiotic gene conversion
Species: Saccharomyces cerevisiae S288C
Database: Gene Ontology annotations
Description: The cell cycle process in which genetic information is transferred from one helix to another. It often occurs in association with general genetic recombination events, and is believed to be a straightforward consequence of the mechanisms of general recombination and DNA repair. For example, meiosis might yield three copies of the maternal version of an allele and only one copy of the paternal allele, indicating that one of the two copies of the paternal allele has been changed to a copy of the maternal allele.
Identifier: GO:0006311
Synonyms: gene conversion without reciprocal crossover
Parent terms: is a gene conversion; is a meiosis I cell cycle process
Aspect: biological process
Evidence codes: IMP mutant phenotype

Genes annotated directly (3):
- RMR1 (Rmr1p): involved in, IMP PMID:18069899
- MSH2 (mismatch repair ATPase MSH2): involved in, IMP PMID:1334021
- SOH1 (mediator complex subunit SOH1): involved in, IMP PMID:18069899
